Organism: Homo sapiens
Source: Harmonizome dataset GeneSigDB Published Gene Signatures
Set type: PubMedID
Association: gene-PubMedID associations by PubMedID of publication reporting gene signature
Measurement: association by data aggregation

Genes (8):
CCND1, PAK1, RASA1, RASA2, RASA3, TP53BP1, TP53BP2, TP53I3

Gene list: 20546333-Table3
Study: PMID:20546333
Link: http://genesigdb.org/genesigdb/signaturedetail.jsp?signatureId=20546333-Table3
